# PD228220

Organism: Homo sapiens
Source: Probes & Drugs

Targets (6):
- KMT2A (lysine methyltransferase 2A): biochemical pActivity 4.7
- ALDH1A1 (aldehyde dehydrogenase 1 family member A1): biochemical pActivity 4.4
- MEN1 (menin 1): biochemical pActivity 4.7
- MAPT (microtubule associated protein tau): biochemical pActivity 4.55
- GAA (alpha glucosidase): biochemical pActivity 4.55
- MAPK1 (mitogen-activated protein kinase 1): biochemical pActivity 4.7
